Gene set: diuretic
Species: Homo sapiens
Database: Harmonizome dataset GeneRIF Biological Term Annotations
Description: An agent that promotes the excretion of urine through its effects on kidney function. (Chemical Entities of Biological Interest Ontology, CHEBI_35498)
Set type: biological term
Association: gene-biological term associations from literature-supported statements describing functions of genes
Measurement: association by literature curation

Genes (9):
ADD1, AQP2, FGF23, NPR1, PDE4D, SLC12A2, SLC14A1, SLC22A11, SLC2A9
